GO term: mitochondrial DNA repair
Species: Xenopus laevis
Database: Gene Ontology annotations
Description: The process of restoring mitochondrial DNA after damage.
Identifier: GO:0043504
Parent terms: is a DNA repair; is a mitochondrial DNA metabolic process
Aspect: biological process
Evidence codes: IEA electronic annotation

Genes annotated directly (3):
- lig3.L (ligase III, DNA, ATP-dependent L homeolog): acts upstream of or within, IEA
- mgme1.S (mitochondrial genome maintenance exonuclease 1 S homeolog): acts upstream of or within, IEA
- mgme1.L (mitochondrial genome maintenance exonuclease 1 L homeolog): acts upstream of or within, IEA
